positive regulation of actin filament polymerization
Xenopus laevis, Gene Ontology annotations

Any process that activates or increases the frequency, rate or extent of actin polymerization.

Identifier: GO:0030838
Synonyms: positive regulation of actin polymerization; up regulation of actin filament polymerization; up-regulation of actin filament polymerization; upregulation of actin filament polymerization
Parent terms: is a regulation of actin filament polymerization; is a positive regulation of protein polymerization; is a positive regulation of cytoskeleton organization; is a positive regulation of supramolecular fiber organization
Regulates: positively regulates actin filament polymerization
Aspect: biological process
Evidence codes: IEA electronic annotation

Genes annotated directly: acts upstream of or within, IEA (4):
- nck1.L (NCK adaptor protein 1 L homeolog)
- nck1.S (NCK adaptor protein 1 S homeolog)
- nck2.L (NCK adaptor protein 2 L homeolog)
- nck2.S (NCK adaptor protein 2 S homeolog)
